# Golgi cis cisterna

Organism: Caenorhabditis elegans
Source: Gene Ontology annotations
Aspect: cellular component
Evidence codes: IBA biological aspect of ancestor; IDA direct assay

The Golgi cisterna closest to the endoplasmic reticulum; the first processing compartment through which proteins pass after export from the ER.

Genes annotated directly (2):
- gbf-1 (Golgi-specific brefeldin A-resistance guanine nucleotide exchange factor 1 homolog): is active in, IBA | located in, IDA PMID:23840591
- golg-2 (Golgin subfamily A conserved domain-containing protein): is active in, IBA

Further genes annotated to more specific terms (2):
- pst-2 (Adenosine 3'-phospho 5'-phosphosulfate transporter 2)
- slc-30A5 (Proton-coupled zinc antiporter SLC30A5)

Identifier: GO:0000137
Synonyms: Golgi apparatus cis cisterna
Parent terms: is a Golgi cisterna
Child terms with annotated genes: Golgi cis cisterna membrane (2)
